Cell type: Tumor cells, Small intestine
Species: Homo sapiens
Database: singleCellBase
Subtypes: Synaptic; Presynaptic; Secretory; Stressed
Papers: Comparative scRNA-s eq Reveals Liver Metastasis-Specific Targets in a Patient with Small Intestinal Neuroendocrine Cancer
Tissue: Small intestine

Markers, PMID 32054662 (4):
CADPS DNM1 SLC18A2 SYT7

Markers, PMID 32054662 (1):
- VEGFA (vascular endothelial growth factor A)

Markers, PMID 32054662 (1):
- VEGFA (vascular endothelial growth factor A)

Markers, PMID 32054662 (1):
- VEGFA (vascular endothelial growth factor A)
